alprostadil
Homo sapiens, DSigDB

Evidence: PubChem bioassay activity

Targets (3):
- AR (androgen receptor): AR Potency (uM) 0.0244718 uM
- RGS4 (regulator of G protein signaling 4)
- MRGPRX1 (MAS related GPR family member X1)
